Gene set: motor neuron axon guidance (GO:0008045)
Species: Caenorhabditis elegans
Database: WormEnrichr library GO Biological Process AutoRIF
Set type: genes linked to the term through PubMed papers that mention both

Genes (84):
- ced-10 (Ras-related protein ced-10)
- cfz-2 (Frizzled-2)
- spon-1 (Spondin-1)
- sax-1 (Serine/threonine-protein kinase sax-1)
- unc-71 (Disintegrin and metalloproteinase domain-containing protein unc-71)
- lgg-1 (Protein lgg-1)
- srb-6 (Serpentine receptor class beta-6)
- bec-1 (Beclin homolog)
- unc-130 (Forkhead box protein unc-130)
- eva-1 (Protein eva-1;SUEL-type lectin domain-containing protein)
- daf-2 (Insulin-like receptor subunit beta;Protein kinase domain-containing protein;receptor protein-tyrosine kinase)
- enu-3.1 (ENhancer of Uncoordination)
- unc-33 (Amidohydrolase-related domain-containing protein;Protein unc-33)
- unc-51 (Serine/threonine-protein kinase unc-51)
- ced-4 (Cell death protein 4)
- wve-1 (WH2 domain-containing protein;Wiskott-Aldrich syndrome protein family member)
- unc-37 (Transcription factor unc-37)
- dpy-18 (Prolyl 4-hydroxylase subunit alpha-1)
- vab-1 (Ephrin receptor 1)
- wrk-1 (Ig-like domain-containing protein)
- zfp-1 (Zinc finger protein zfp-1)
- unc-5 (Netrin receptor unc-5)
- dpy-21 (Lysine-specific demethylase 9)
- unc-129 (BMP-like protein unc-129)
- unc-40 (Netrin receptor unc-40)
- vem-1 (Protein vem-1)
- erm-1 (Moesin/ezrin/radixin homolog 1)
- lin-14 (Protein lin-14)
- sax-3 (Protein sax-3)
- acr-5 (Acetylcholine receptor subunit alpha-type acr-5)
- mig-5 (Segment polarity protein dishevelled homolog mig-5)
- par-4 (Serine/threonine-protein kinase par-4)
- lin-35 (Retinoblastoma-like protein homolog lin-35)
- gsa-1 (Guanine nucleotide-binding protein G(s) subunit alpha)
- lin-11 (Protein lin-11)
- hlh-6 (Helix-loop-helix protein 6)
- unc-73 (CRAL-TRIO domain-containing protein;DH domain-containing protein;Rho guanine nucleotide exchange factor 26;Triple functional domain protein)
- sax-7 (Fibronectin type-III domain-containing protein;Neuroglian)
- max-1 (PH domain-containing protein)
- vab-7 (Homeobox protein vab-7)
- glo-4 (X-linked retinitis pigmentosa GTPase regulator homolog)
- vab-2 (Ephrin RBD domain-containing protein)
- hrg-11.3 (C-type LECtin)
- ced-3 (Cell death protein 3 subunit p17)
- dsh-1 (DiSHevelled related)
- bar-1 (Beta-catenin/armadillo-related protein 1)
- atg-7 (Ubiquitin-like modifier-activating enzyme ATG7)
- lin-23 (F-box domain-containing protein;F-box/WD repeat-containing protein lin-23)
- glr-1 (Glutamate receptor 1)
- slt-1 (Slit homolog 1 protein)
- mig-15 (Serine/threonine-protein kinase mig-15)
- pak-1 (Serine/threonine-protein kinase pak-1)
- unc-44 (AO66 ankyrin;Ankyrin-2;Trans-sialidase;UNC-44;ZU5 domain-containing protein)
- unc-4 (Homeobox protein unc-4)
- lin-17 (Frizzled-4)
- sdn-1 (Syndecan;putative syndecan)
- igdb-2 (Ig-like and fibronectin type-III domain-containing protein 2)
- unc-42 (Homeobox protein unc-42)
- mig-14 (Protein wntless homolog)
- lin-44 (Abnormal cell lineage protein 44)
- madd-2 (E3 ubiquitin-protein ligase TRIM9)
- max-2 (Serine/threonine-protein kinase max-2;non-specific serine/threonine protein kinase)
- unc-115 (Actin-binding lim zn-finger protein limatin involved in axon guidance)
- hlh-14 (Helix-loop-helix protein 14)
- unc-116 (Kinesin heavy chain)
- unc-31 (Calcium-dependent secretion activator)
- cwn-2 (Protein Wnt-2)
- sax-2 (MOR2-PAG1_N domain-containing protein;Protein furry C-terminal domain-containing protein)
- lin-28 (Protein lin-28)
- vab-8 (Kinesin-like protein vab-8)
- sra-6 (Serpentine receptor class alpha-6)
- gpn-1 (GlyPicaN)
- unc-14 (RUN domain-containing protein)
- mig-2 (Ras-related C3 botulinum toxin substrate 1;Signal recognition particle protein)
- mig-10 (Abnormal cell migration protein 10)
- unc-34 (VASP tetramerization domain-containing protein;VASP_tetra domain-containing protein;WH1 domain-containing protein)
- fsn-1 (F-box/SPRY domain-containing protein 1)
- lon-2 (LONg)
- rpm-1 (E3 ubiquitin-protein ligase rpm-1)
- atg-18 (Autophagy-related protein 18)
- enu-3.6 (ENhancer of Uncoordination)
- unc-30 (Homeobox domain-containing protein;Homeobox protein unc-30)
- unc-6 (Netrin unc-6)
- F46C5.9 (WD_REPEATS_REGION domain-containing protein)
